positive regulation of glucose mediated signaling pathway
Gallus gallus, Gene Ontology annotations

Any process that activates or increases the frequency, rate or extent of glucose mediated signaling pathway.

Identifier: GO:1902661
Synonyms: positive regulation of glucose mediated signalling; up regulation of glucose mediated signaling pathway; up regulation of glucose mediated signalling; up-regulation of glucose mediated signaling pathway; up-regulation of glucose mediated signalling; upregulation of glucose mediated signaling pathway
Parent terms: is a positive regulation of signal transduction; is a regulation of glucose mediated signaling pathway
Regulates: positively regulates glucose mediated signaling pathway
Aspect: biological process
Evidence codes: IEA electronic annotation

Genes annotated directly (2):
- SMARCB1 (SWI/SNF related, matrix associated, actin dependent regulator of chromatin, subfamily b, member 1): involved in, IEA
- SMARCA4 (SWI/SNF related, matrix associated, actin dependent regulator of chromatin, subfamily a, member 4): involved in, IEA
